microRNA set: Jhdm1d
Species: Mus musculus
Database: miEAA, miRTarBase mature

microRNAs (3):
mmu-miR-155-5p mmu-miR-7b-5p mmu-miR-136-5p
